Organism: Canis lupus familiaris
Source: Gene Ontology annotations
Aspect: biological process
Evidence codes: IBA biological aspect of ancestor; IEA electronic annotation; ISS sequence or structural similarity

Genes annotated directly (2):
- HACD1 (3-hydroxyacyl-CoA dehydratase 1): involved in, IBA; IEA; ISS
- KDSR (3-ketodihydrosphingosine reductase): involved in, IEA; IBA

Genes annotated directly: involved in, IEA (6):
- ACER1 (alkaline ceramidase 1)
- CERS1 (ceramide synthase 1)
- DEGS1
- DEGS2
- ELOVL6 (ELOVL fatty acid elongase 6)
- SPTLC2 (serine palmitoyltransferase long chain base subunit 2)

Genes annotated directly: involved in, IBA; IEA (9):
ELOVL3 ELOVL5 ELOVL7 ELOVL4 ELOVL2 HACD2 HACD3 HACD4 ELOVL1

Further genes annotated to more specific terms (54):
A3GALT2, A4GALT, ABCA8, ACER2, ACER3, AGK, ALOX12B, ALOXE3, ASAH1, ASAH2, B3GALT4, B4GALNT1, B4GALT3, B4GALT4, B4GALT5, B4GALT6, CERS2, CERS3, CERS4, CERS5, CERS6, CYP4F22, FA2H, FUT9, GBA1,
OSBP, PLEKHA8, PNPLA1, SAMD8, SGMS1, SGMS2, SMPD1, SMPD2, SMPD4, SMPD5, SPHK1, SPHK2, SPTLC1, SPTLC3, SPTSSA, ST3GAL1, ST3GAL2, ST6GALNAC3, ST6GALNAC4, ST6GALNAC5, ST6GALNAC6, ST8SIA2, ST8SIA3, ST8SIA4, ST8SIA6,
TLCD3B, TM9SF2, UGCG, UGT8

GO term: sphingolipid biosynthetic process
The chemical reactions and pathways resulting in the formation of sphingolipids, any of a class of lipids containing the long-chain amine diol sphingosine or a closely related base (a sphingoid).
Identifier: GO:0030148
Synonyms: sphingolipid anabolism; sphingolipid biosynthesis; sphingolipid formation; sphingolipid synthesis
Parent terms: is a sphingolipid metabolic process; is a lipid biosynthetic process
Child terms with annotated genes: sphinganine-1-phosphate biosynthetic process (1); sphingomyelin biosynthetic process (11); glycosphingolipid biosynthetic process (27); ceramide biosynthetic process (47); sphingoid biosynthetic process (12)
